ZFC3H1
Homo sapiens, Harmonizome dataset Pathway Commons Protein-Protein Interactions

zinc finger, C3H1-type containing.  (NCBI Entrez Gene Database, 196441)

Link: http://www.ncbi.nlm.nih.gov/gene/196441
Set type: interacting protein
Association: protein-protein associations from low-throughput or high-throughput protein-protein interaction data
Measurement: association by data aggregation

Genes (11):
- APP (amyloid beta precursor protein)
- CCDC85B (coiled-coil domain containing 85B)
- CSNK2A1 (casein kinase 2 alpha 1)
- HTT (huntingtin)
- LGR4 (leucine rich repeat containing G protein-coupled receptor 4)
- MIB1 (MIB E3 ubiquitin protein ligase 1)
- MYB (MYB proto-oncogene, transcription factor)
- NINL (ninein like)
- SUMO1 (small ubiquitin like modifier 1)
- UBC (ubiquitin C)
- VPS72 (vacuolar protein sorting 72 homolog)
